Organism: Aspergillus nidulans FGSC A4
Source: Gene Ontology annotations
Aspect: molecular function
Evidence codes: IBA biological aspect of ancestor; IEA electronic annotation

Genes annotated directly (2):
- ANIA_03591: enables, IBA; IEA
- ANIA_00859 (uncharacterized protein): enables, IEA

GO term: methylmalonate-semialdehyde dehydrogenase (acylating, NAD+) activity
Catalysis of the reaction: 2-methyl-3-oxopropanoate + CoA + NAD+ = propanoyl-CoA + hydrogencarbonate + NADH + H+. Can also use malonate (3-oxopropanoate) as a substrate. The reaction occurs in two steps with the decarboxylation process preceding CoA-binding. Bicarbonate rather than CO2 is released as a final product.
Identifier: GO:0004491
Parent terms: is a oxidoreductase activity, acting on the aldehyde or oxo group of donors, NAD or NADP as acceptor
